Phenotype: decreased heart left ventricle size
Species: Mus musculus
Database: Mouse Genome Informatics, Mammalian Phenotype annotations of single-gene genotypes
Description: less than average size of the left ventricle compared to the average for a particular population
Identifier: MP:0010580
Synonyms: decreased left ventricle size; reduced left ventricle size
Parent terms: is a abnormal heart left ventricle size; is a decreased heart ventricle size
Child terms with annotated genes: decreased heart left ventricle weight (13); heart left ventricle hypoplasia (12)

Genes whose perturbation gives this phenotype (24):
- 5430431A17Rik (RIKEN cDNA 5430431A17 gene): 5430431A17Rik<em1Doca>/5430431A17Rik<em1Doca> PMID:30177572
- Adgrl2 (adhesion G protein-coupled receptor L2): Adgrl2<tm1b(EUCOMM)Hmgu>/Adgrl2<tm1b(EUCOMM)Hmgu> PMID:31206334
- Ascc2 (activating signal cointegrator 1 complex subunit 2): Ascc2<tm1b(EUCOMM)Wtsi>/Ascc2<+>
- b2b1430Clo: b2b1430Clo/b2b1430Clo
- b2b1432Clo: b2b1432Clo/b2b1432Clo PMID:28530678
- b2b1709Clo: b2b1709Clo/b2b1709Clo PMID:28530678
- b2b1963Clo: b2b1963Clo/b2b1963Clo PMID:28530678
- b2b464Clo: b2b464Clo/b2b464Clo PMID:28530678
- Cela2a (chymotrypsin-like elastase family, member 2A): Cela2a<tm1Bdr>/Cela2a<tm1Bdr> PMID:28386233
- Dusp8 (dual specificity phosphatase 8): Dusp8<tm1Jmol>/Dusp8<tm1Jmol> PMID:27225478
- Eftud2 (elongation factor Tu GTP binding domain containing 2): Eftud2<tm1b(KOMP)Wtsi>/Eftud2<+>
- Emc4 (ER membrane protein complex subunit 4): Emc4<tm1(KOMP)Wtsi>/Emc4<+>
- Fam120b (family with sequence similarity 120, member B): Fam120b<em1Qqlg>/Fam120b<em1Qqlg> PMID:34339838
- Fbxo22 (F-box protein 22): Fbxo22<tm1b(EUCOMM)Wtsi>/Fbxo22<+>
- Fitm2 (fat storage-inducing transmembrane protein 2): Fitm2<tm1Nani>/Fitm2<+> PMID:30923760
- Foxm1 (forkhead box M1): Foxm1<tm1.1Rhc>/Foxm1<tm1.1Rhc> PMID:17366632
- Gbe1 (1,4-alpha-glucan branching enzyme 1): Gbe1<m1Yty>/Gbe1<m1Yty> PMID:21075835
- Hilpda (hypoxia inducible lipid droplet associated): Hilpda<em1(IMPC)Mhzh>/Hilpda<em1(IMPC)Mhzh>
- Hspb7 (heat shock protein family B (small) member 7): Hspb7<tm1.2Chen>/Hspb7<tm1.2Chen> PMID:29078393
- Ppp1r12b (protein phosphatase 1, regulatory subunit 12B): Ppp1r12b<em1(IMPC)J>/Ppp1r12b<em1(IMPC)J> PMID:36889588
- Ptcd1 (pentatricopeptide repeat domain 1): Ptcd1<tm1(KOMP)Vlcg>/Ptcd1<+> PMID:28835921
- Sec13 (SEC13 homolog, nuclear pore and COPII coat complex component): Sec13<em1(IMPC)Hmgu>/Sec13<+>
- Tyk2 (tyrosine kinase 2): Tyk2<tm2b(EUCOMM)Hmgu>/Tyk2<tm2b(EUCOMM)Hmgu>
- Xrcc5 (X-ray repair complementing 5): Xrcc5<em1(IMPC)Ccpcz>/Xrcc5<em1(IMPC)Ccpcz>

Further genes annotated to more specific terms (20):
- Tlr2 (toll-like receptor 2)
- b2b3077.2Clo
- Lmna (lamin A)
- b2b3183Clo
- Foxh1 (forkhead box H1)
- Atcayos (ataxia, cerebellar, Cayman type, opposite strand)
- Stk39 (serine/threonine kinase 39)
- Terc (telomerase RNA component)
- Sap130 (Sin3A associated protein 130)
- hlb495
- b2b3077Clo
- Scube3 (signal peptide, CUB domain, EGF-like 3)
- Agtr2 (angiotensin II receptor, type 2)
- hlb521
- Wnt5a (WNT family member 5A)
- hlb520
- Nkx2-5 (NK2 homeobox 5)
- b2b635Clo
- Klk1 (kallikrein 1)
- Hdnr (Hand2 downstream lncRNA)
